GO term: positive regulation of protein localization to chromosome, telomeric region
Species: Canis lupus familiaris
Database: Gene Ontology annotations
Description: Any process that activates or increases the frequency, rate or extent of protein localization to chromosome, telomeric region.
Identifier: GO:1904816
Synonyms: positive regulation of protein localisation to chromosome, telomeric region; positive regulation of protein localization to telomere; up regulation of protein localisation to chromosome, telomeric region; up regulation of protein localization to chromosome, telomeric region; up regulation of protein localization to telomere; up-regulation of protein localisation to chromosome, telomeric region
Parent terms: is a positive regulation of protein localization; is a regulation of protein localization to chromosome, telomeric region
Regulates: positively regulates protein localization to chromosome, telomeric region
Aspect: biological process
Evidence codes: IEA electronic annotation

Genes annotated directly (2):
- GNL3 (G protein nucleolar 3): involved in, IEA
- GNL3L (G protein nucleolar 3 like): involved in, IEA
